Denitrovibrio acetiphilus DSM 12809: curated Gene Ontology annotations
Source: UniProt-GOA
Evidence codes: EXP inferred from experiment

sucrose synthase activity (molecular function, GO:0016157)
- Dacet_2944 (Sucrose synthase): enables, EXP PMID:25846332
